Disease: subcutaneous panniculitis-like T-cell lymphoma
Species: Rattus norvegicus
Database: Rat Genome Database disease ontology annotations
Description: A primary cutaneous T-cell non-Hodgkin lymphoma characterized by infiltration of subcutaneous tissue by neoplastic alpha-beta cytotoxic T cells mimicking panniculitis. Homozygous or compound heterozygous mutation in the HAVCR2 gene may contribute to development of this disease, with some evidence of incomplete penetrance.
Identifier: DOID:0070662
Synonyms: HAVCR2-RELATED CONDITION; SPTCL
Parent terms: is a primary cutaneous T-cell non-Hodgkin lymphoma; is a panniculitis
Evidence codes: ISO sequence orthology

Genes annotated directly (1):
- Havcr2 (hepatitis A virus cellular receptor 2): ISO from OMIM; ISO from ClinVar PMID:25741868; ISO from CTD PMID:30374066
